GO term: intracellular protein transmembrane transport
Species: Mus musculus
Database: Gene Ontology annotations
Description: The directed movement of proteins in a cell, from one side of a membrane to another by means of some agent such as a transporter or pore.
Identifier: GO:0065002
Synonyms: intracellular membrane translocation of a protein; intracellular protein membrane transport; intracellular protein transport across a membrane
Parent terms: is a intracellular protein transport; is a protein transmembrane transport
Child terms with annotated genes: SRP-dependent cotranslational protein targeting to membrane, translocation (11); protein import into peroxisome matrix, translocation (5); post-translational protein targeting to membrane, translocation (8); protein transmembrane import into intracellular organelle (41)
Aspect: biological process
Evidence codes: IBA biological aspect of ancestor; IMP mutant phenotype; ISO sequence orthology; ISS sequence or structural similarity

Genes annotated directly (3):
- C2cd5 (C2 calcium-dependent domain containing 5): involved in, ISS; IBA; ISO
- Bcr (BCR activator of RhoGEF and GTPase): acts upstream of or within, IMP PMID:7889565
- Rtn2 (reticulon 2 (Z-band associated protein)): acts upstream of or within, IMP PMID:19720795

Further genes annotated to more specific terms (56):
- Sec63 (SEC63 homolog, protein translocation regulator)
- Tomm20l (translocase of outer mitochondrial membrane 20-like)
- Sec61a2 (SEC61 translocon subunit alpha 2)
- Tram1l1 (translocation associated membrane protein 1-like 1)
- Timm50 (translocase of inner mitochondrial membrane 50)
- Tomm22 (translocase of outer mitochondrial membrane 22)
- Dnlz (DNL-type zinc finger)
- Pex26 (peroxisomal biogenesis factor 26)
- Timm44 (translocase of inner mitochondrial membrane 44)
- Tomm40 (translocase of outer mitochondrial membrane 40)
- Pex7 (peroxisomal biogenesis factor 7)
- Tomm70a (translocase of outer mitochondrial membrane 70A)
- Pam16 (presequence translocase-asssociated motor 16)
- Sec61g (SEC61 translocon subunit gamma)
- Timm17b (translocase of inner mitochondrial membrane 17b)
- Trim37 (tripartite motif-containing 37)
- Srp54c (signal recognition particle 54C)
- Hspa8 (heat shock protein family A (Hsp70) member 8)
- Tomm40l (translocase of outer mitochondrial membrane 40-like)
- Tomm20 (translocase of outer mitochondrial membrane 20)
- Sec62 (SEC62 homolog, preprotein translocation)
- Srp14 (signal recognition particle 14)
- Dnajc15 (DnaJ heat shock protein family (Hsp40) member C15)
- Timm21 (translocase of inner mitochondrial membrane 21)
- Hspa4 (heat shock protein family A (Hsp70) member 4)
- Romo1 (reactive oxygen species modulator 1)
- Sec61a1 (SEC61 translocon subunit alpha 1)
- Pex1 (peroxisomal biogenesis factor 1)
- Pex5l (peroxisomal biogenesis factor 5-like)
- Pex14 (peroxisomal biogenesis factor 14)
- Tomm34 (translocase of outer mitochondrial membrane 34)
- Tram1 (translocating chain-associating membrane protein 1)
- Samm50 (SAMM50 sorting and assembly machinery component)
- Grpel2 (GrpE-like 2, mitochondrial)
- Pex12 (peroxisomal biogenesis factor 12)
- Pex10 (peroxisomal biogenesis factor 10)
- Hspa5 (heat shock protein family A (Hsp70) member 5)
- Pex2 (peroxisomal biogenesis factor 2)
- Usp9x (ubiquitin specific peptidase 9, X chromosome)
- Pex6 (peroxisomal biogenesis factor 6)
- Pex13 (peroxisomal biogenesis factor 13)
- Pex16 (peroxisomal biogenesis factor 16)
- Sec61b (SEC61 translocon subunit beta)
- Lonp2 (lon peptidase 2, peroxisomal)
- Hsp90aa1 (heat shock protein 90, alpha (cytosolic), class A member 1)
- Timm17a (translocase of inner mitochondrial membrane 17a)
- Grpel1 (GrpE-like 1, mitochondrial)
- Zfand2b (zinc finger, AN1 type domain 2B)
- Glp1r (glucagon-like peptide 1 receptor)
- Tomm7 (translocase of outer mitochondrial membrane 7)
- Pex5 (peroxisomal biogenesis factor 5)
- Pex39 (peroxisomal biogenesis factor 39)
- Tram2 (translocating chain-associating membrane protein 2)
- Dnajc19 (DnaJ heat shock protein family (Hsp40) member C19)
- Srp54a (signal recognition particle 54A)
- Timm23 (translocase of inner mitochondrial membrane 23)
